Organism: Bos taurus
Source: Gene Ontology annotations
Aspect: cellular component
Evidence codes: IBA biological aspect of ancestor; IEA electronic annotation

Genes annotated directly (4):
- PSMD9 (proteasome 26S subunit, non-ATPase 9): colocalizes with, IBA; IEA
- PSMD10 (proteasome 26S subunit, non-ATPase 10): colocalizes with, IEA
- PSMD1 (proteasome 26S subunit, non-ATPase 1): part of, IEA
- PSMD5 (proteasome 26S subunit, non-ATPase 5): colocalizes with, IEA

Genes annotated directly: part of, IBA (6):
PSMC2, PSMC4, PSMC5, PSMC6, PSMD2, PSMD4

GO term: proteasome regulatory particle, base subcomplex
The subcomplex of the proteasome regulatory particle that directly associates with the proteasome core complex.
Identifier: GO:0008540
Parent terms: is a protein-containing complex; part of proteasome regulatory particle
